Transcription factor: KCNIP3 (potassium voltage-gated channel interacting protein 3)
Species: Homo sapiens
Database: ChEA3 tissue library, circulatory
Content: genes co-expressed with the factor in samples of this tissue

Co-expressed genes (300):
DACT2, FNDC10, NPAS1, SLIT3, SH2D4A, SYNDIG1, PRPS1, KCTD8, SOD3, ISLR, MDGA1, HSPB6, GREM2, SYN1, KRT33B, VASN, PITX3, OSR1, FBLN2, CRLF1, NGF, WNT2, C1orf53, DOK5, CGREF1,
PSG5, NFASC, VSTM2L, MXRA5Y, AC234582.1, ADRA2C, MEIS3, CPZ, LOXL4, PCDHGC3, PIANP, PCSK9, TMEM132E, RP11-295K3.1, MXRA8, COPZ2, DOK1, TAFA5, KAZALD1, GDF10, DYNLL2, TMEM198, C11orf24, CMKLR2, ARHGEF4,
ECM1, GPC1, B4GALT4, TIMP1, AL590763.16, CLEC11A, LRRC73, SERPINB4, PCOLCE, NT5C1B, PRRT4, MFGE8, MAP6, SERPING1, EMP3, TMT1B, CD248, BAIAP2L2, HHIPL2, RAB3IL1, PPARD, RNH1, HSPB2-C11orf52, CYGB, FAIM2,
SORCS2, RTL9, HTR6, PODN, SERPINE2, NXPH4, MRAS, IGFBP6, GGT7, NGEF, THY1, KRABD1, DAB1, FAM86EP, ARID3C, STMN2, CYTH3, LOXL1, MRGPRF, PMM1, UBE2F, ATP10A, COL1A1, NBL1, RARG,
SERPINF1, ZNF239, PPDPF, MAP2K3, CERCAM, SLC1A5, VKORC1, RDH10, BMERB1, GATA4, SPRED2, SMARCD3, CRABP2, RIN1, HDDC2, COPS7A, LRP3, C20orf141, MAGEE1, LURAP1L, SEMA7A, TSKS, RPSAP70, ATF5, TTC7A,
SLC16A2, LARP6, FZD1, PKDCC, ELOVL3, FERMT1, COL6A2, ADAMTSL5, SYDE1, PGM1, LMO4, ORMDL3, HPD, CREB3L1, KRTAP4-12, GJC2, EFEMP2, NENF, VTI1B, GPAA1, PIK3R2, TMEM59L, ERICH2, COL6A1, SERPINB3,
BST1, CHPF, LGALS3BP, RPS23P3, BACE1, PGRMC2, POLR3H, GSX2, CSMD2, TMEM200B, NCDN, TIMP3, TGFBR3L, PAQR9, GRIN2D, CLCF1, SNAI2, MEIS3P1, SLC20A1, PRR16, GSC, MT3, CARS2, INHA, CBR1,
TPBG, SYT7, RAD23B, TNFRSF8, ANKRD13A, PHGDH, CPA5, PCOLCE2, SNX21, SOWAHC, GYS1, AVPI1, PSG8, RPL34P17, SLC6A9, VAX2, CCDC80, SEZ6L2, UBE2E2, PDLIM2, SRM, GARS1, TSPAN4, ASB5, ELOF1,
ITGBL1, CORO2B, ISLR2, ANXA11, COL2A1, ARL4D, SNTA1, ASPHD1, KRT34, ASS1, FGFRL1, DRAP1, CYP11A1, PTGIS, TBX15, GMPPA, COL1A2, MMP23B, ATXN10, PNMA3, CACNG7, ROR2, NFIX, GLIS2, EN1,
ZNF668, TNXB, IFITM10, PLIN3, KRT38, MXRA7, ARHGAP1, GGTLC4P, ADH5, FAM20C, SUPT20HL1, PPP1R1B, FSTL3, SMIM10L2B, ROR1, APOM, TRH, ABHD15, RAP2CP1, ZNF444P1, TWIST2, RPSAP52, FMN2, TUBB2A, LOX,
POLE4, CYMP, UBE2U, NAB2, AC007389.1, TM6SF2, FRMPD3, AC098614.2, RNLS, DAGLB, SPTBN4, RECK, CDK20, FAM149A, UFSP1, RTL8C, PRRX2, CAVIN3, CILP2, STBD1, AK8, CHID1, LRRN4CL, RPS6KA4, NAALADL1,
RP11-301M17.1, SIGMAR1, RAB34, RP4-673D20.6, SOX9, GLI2, KRT31, EPS8L2, CALML6, C1orf122, MSX2, C1orf94, PRAF2, CLMP, SCARF2, B3GNT9, TADA3, MEDAG, PARP3, UNC13A, NT5C, ALDH9A1, ADCY3, IGFBP3, CPA1
